Organism: Homo sapiens
Source: miEAA, NPInter mature

microRNAs (18):
hsa-miR-1272, hsa-miR-1303, hsa-miR-155-3p, hsa-miR-1911-3p, hsa-miR-196a-3p, hsa-miR-302a-3p, hsa-miR-3065-3p, hsa-miR-3117-3p, hsa-miR-3163, hsa-miR-378a-3p, hsa-miR-4263, hsa-miR-548k, hsa-miR-548x-3p, hsa-miR-551b-3p, hsa-miR-570-3p, hsa-miR-582-3p, hsa-miR-616-3p, hsa-miR-624-3p

microRNA set: KIAA1430
